Organism: Homo sapiens
Source: Harmonizome dataset Pathway Commons Protein-Protein Interactions
Set type: interacting protein
Association: protein-protein associations from low-throughput or high-throughput protein-protein interaction data
Measurement: association by data aggregation

Genes (16):
MPG, GPATCH4, SRPK1, TMED4, SSBP1, CHCHD1, TMED9, NRF1, MRPL42, IK, SMU1, TMED10, TMED2, APP, NRAS, MRS2

Set: SPATS2
spermatogenesis associated, serine-rich 2.  (NCBI Entrez Gene Database, 65244)
Link: http://www.ncbi.nlm.nih.gov/gene/65244
